Organism: Schizosaccharomyces pombe
Source: Gene Ontology annotations
Aspect: biological process
Evidence codes: IBA biological aspect of ancestor

Genes annotated directly (1):
- hpt1 (xanthine phosphoribosyltransferase): involved in, IBA

Further genes annotated to more specific terms (2):
SPOM_SPBC1683.02, dea2

GO term: hypoxanthine metabolic process
The chemical reactions and pathways involving hypoxanthine, 6-hydroxy purine, an intermediate in the degradation of adenylate. Its ribonucleoside is known as inosine and its ribonucleotide as inosinate.
Identifier: GO:0046100
Synonyms: hypoxanthine metabolism
Parent terms: is a purine nucleobase metabolic process
Child terms with annotated genes: hypoxanthine biosynthetic process (2)
